Organism: Homo sapiens
Source: ChEA3 tissue library, hematopoietic
Content: genes co-expressed with the factor in samples of this tissue

Co-expressed genes (300):
NOPCHAP1, RPAP2, FRK, FAM228B, TNFRSF19, RP11-536C10.3, ZNF429, SYTL2, IGHVII-30-43, MIPOL1, VGLL3, ADAMTSL3, KIAA1328, CCDC90B, CHST12, MRPS5, LTO1, AMN1, SCD5, MYORG, TFPI, NME7, INTU, TRIM4, SLC22A25,
NUBPL, UNC80, EFCAB3, NEGR1, CHAF1B, C2orf81, INSL6, SHC4, SAG, RP11-402K9.1, ABCA9, RP5-1000K24.2, DEPDC1B, CYB5R4, FAM47E-STBD1, EYA4, CYP3A5, RDH16, DCP1A, IL1RAP, ZNF519, ABAT, MYOM3, HYAL4, NR1I3,
TPH2, CCDC30, GALNTL5, PEX26, SRRM4, CSPG4P12, ZNF571, FGF13, ZNF554, RP11-153I24.5, NPAS3, SLC25A53, NEB, PDE6A, RP11-606M12.1, TMEM212, NALCN, RP11-570L14.1, CSMD2, ERBB2, CFAP107, CP, RP11-551L14.4, GSDMA, AL023806.1,
ELOC, ZNF670-ZNF695, CMC2, TPD52L1, WDPCP, SLC35E3, GPR157, BICRA, RP11-325O24.2, TNFRSF9, RP11-111M22.2, KIFC3, FBXO15, OR13C7, FOXK1, COPS7B, STOML1, KNG1, SYNPR, AC156455.2, RGSL1, KCNH6, SERAC1, MFAP3, STK3,
PCMTD1P3, AAK1, GEMIN6, LRRC57, PKNOX1, CYP46A1, UGGT2, CCDC125, STAP2, RGMA, C4orf36, STK31, RP5-1063M23.3, KCNV1, SLC14A2, ETFBKMT, RP11-327P2.7, C15orf40, DCTN3, SRGAP1, RP11-177B4.1, RP11-286N22.8, HNRNPA1P54, RMDN1, CYP2C9,
MYO10, SUMF1, AC008072.1, KLRD1, PON3, ZC3H11D, CFAP54, TTC7B, PMS1, TMEM266, CCDC172, KYNU, SSTR2, TRHDE, SBK1, LIMK1, CDKL5, RP11-217O12.1, NUDT9, RP1-27O5.3, STARD10, ARL10, TEX9, AOPEP, NNAT,
SHANK1, XAF1, PTPN14, TANC2, FAM221A, POTEC, ASB3, SMIM12, GFAP, DOC2A, IFT22, RPH3A, TRIM73, SLC9A4, ZSWIM1, ATP10B, COL9A1, ZNF277, IRAK2, ADAMTS16, CYP4F11, FBXO48, RP11-333E13.4, CACNG8, ZFAT,
SLC46A1, CYSLTR1, PTPN3, SULT1B1, SLFN12L, OR7D2, C8orf34, PLEKHH2, TRABD2A, WTIP, AC073072.1, SOX13, GFOD2, SLC35F4, KLHL33, AKR1B15, SLC3A1, AACS, LILRA5, OPRD1, CCDC122, CDC20B, PCDHA4, CFLAR, ZBTB8B,
MGAT4C, GRIK2, FBXO31, KIF6, ADAMTS4, ACOT11, PPP2R2B, HSD17B2, SLC26A11, DAW1, RP11-252A24.2, KB-1980E6.2, MYH13, PDZRN3, USP44, GNL2, RILPL1, CACNA1A, ELAVL2, PCSK5, CNDP1, ADGRF1, YIPF4, SLC19A3, GPR85,
EVI5, CALHM5, HSD17B1, RP11-12A20.7, RP3-469D22.1, FLRT2, FBXL18, LRAT, HHAT, DSG3, ZNF556, ZNF43, EMP2, HACD3, CBX1P3, DRC12, POTEI, CPLANE1, ADGRG2, CDH7, FGF1, XRCC2, ZNF70, TLCD2, OR52J1P,
ZNF486, SHCBP1L, CIROZ, RP11-195C7.3, PIGP, SHISA9, PNLIPRP1, DDHD1, PKD1, COLEC12, PAQR8, STK17A, ZNF273, CFAP69, TECRL, POU2AF1, NBPF15, PATE4, CCDC170, SPTLC3, OR7A11P, SEC14L3, ARHGAP28, HMGB1P25, RAB11FIP4,
MTERF1, SLC4A8, CYP27C1, TMEM106B, CHN2, GSTO2, SLCO1A2, DIS3L2, CHST9, GCNT3, CH17-60O17.11, IGHVII-44-2D, PACRG, MORC4, BARX2, DRC8, BTBD16, SMAGP, TMEM192, C4BPB, CRPPA, FCRL3, ST7, CAPS2, ADH1B

Transcription factor: ZNF471 (zinc finger protein 471)
